cultures
Homo sapiens, Harmonizome dataset GeneRIF Biological Term Annotations

Set type: biological term
Association: gene-biological term associations from literature-supported statements describing functions of genes
Measurement: association by literature curation

Genes (294):
ABCB1, ABCC1, ABCC2, ABCC3, ABCG2, ACAN, ACKR3, ADA, ADAMTS1, ADAMTS2, ADCY10, ADIPOQ, AKT1, ALDH1A3, ANXA2, APEX1, APOE, APP, ATP2A1, AURKA, BAK1, BCL2, BCL6, BDNF, BGLAP,
BLM, BMP2, BMP7, CALCA, CAMP, CASP3, CCL2, CCL5, CCNB1, CCND1, CCR3, CCR5, CD28, CD34, CD47, CD80, CDKN1A, CDKN1B, CDKN2A, CEACAM3, CEBPA, CEBPB, CFTR, CGA, CHRM1,
CHRM3, CLN5, CNR2, COL1A1, COL2A1, COL3A1, COL6A1, CRHR2, CSF2, CTAG2, CTSD, CXCL10, CXCL8, CXCL9, CYP19A1, CYP1A1, CYP1A2, CYP27B1, CYP2S1, CYP3A4, DCN, DEFB4A, DKK1, DRD1, DYRK1A,
EGFR, ELN, EPHB2, ERBB2, ERVW-1, ESR1, ESR2, F2R, FAS, FASLG, FASN, FCGRT, FGF2, FGF7, FGFR2, FLT4, FRG2, GAMT, GAS6, GATA4, GDF15, GH1, GJA1, GLI1, GNAS,
GPNMB, GPSM2, GRIN1, GRIN2A, GRIN2D, GSTA4, GSTM1, GSTT1, H2AX, HAS2, HCN1, HCN2, HES3, HIF1A, HM13, HMOX1, HRAS, HSF1, HSPD1, HTT, IFN1@, IFNA1, IFNG, IFNL1, IFNL3,
IGF1, IGF2, IGF2BP2, IGFBP1, IGFBP3, IL10, IL12B, IL15, IL17A, IL18, IL1A, IL1B, IL2RB, IL2RG, IL33, IL6, IL6ST, INHBA, ITGAV, ITGB1, ITGB3, KDM8, KITLG, KLRD1, KRT14,
KRT5, LAMA5, LAMC1, LAMTOR3, LEPQTL1, LEPR, LIF, LMNA, LOX, MAPK1, MAPK3, MAPK8, MAPT, MECP2, MET, MIR15A, MIR16-1, MIR200C, MIR210, MIR483, MKI67, MLANA, MMP1, MMP13, MMP14,
MMP2, MMP7, MMP8, MMP9, MUC1, MUC2, MUC5AC, MYC, MYO5B, MYOC, NAA10, NAA15, NACA, NCAM1, NDUFS4, NFKBIA, NGF, NGFR, NKX2-5, NOS2, NOS3, NR3C1, NR4A2, NRAS, NRG1,
OCLN, OLIG2, OPTN, OSM, OTX2, OXTR, PALLD, PAX6, PCNA, PDGFRB, PGR, PITX2, PITX3, PLK1, PON1, PON2, PON3, POU5F1, PPARG, PRKN, PROC, PROM1, PTGER2, PTGER4, PTHLH,
PTX3, PVR, PYGM, RAI14, RBL2, RECK, RET, RUNX1, RUNX1T1, RUNX2, S100A1, S100B, SCGB2A2, SEC31A, SERPINA1, SERPINE1, SERTAD1, SHBG, SHH, SLC15A2, SLC17A5, SLC38A3, SLC6A8, SLIT1, SLIT2,
SLIT3, SMAD1, SMARCA2, SMARCA4, SMN1, SNCA, SOD1, SOST, SOX2, SP1, SPP1, SQSTM1, SREBF1, STAT3, SULT2B1, SYNM, TDG, TERT, TGFB1, TGM1, THPO, THY1, TIMP1, TIMP2, TLR3,
TLR7, TLR9, TNC, TNF, TNFAIP3, TNFRSF11B, TNFSF10, TNFSF11, TNFSF13B, TP53, TRAF6, TRPV1, TXNIP, VEGFA, VEGFD, WASF2, WDR36, WNT7A, XIAP
